Organism: Homo sapiens
Source: DisGeNET, all sources
Class: Finding

Score 0.1 to 0.3 (6):
ANOS1 LHB NF2 PDGFB SMARCB1 SUFU

Disease: Decreased circulating luteinizing hormone level
UMLS: C4072890
